# kcnq3

Organism: Homo sapiens
Source: Harmonizome dataset GeneRIF Biological Term Annotations
Set type: biological term
Association: gene-biological term associations from literature-supported statements describing functions of genes
Measurement: association by literature curation

potassium channel, voltage gated KQT-like subfamily Q, member 3. This gene encodes a protein that functions in the regulation of neuronal excitability. The encoded protein forms an M-channel by associating with the products of the related KCNQ2 or KCNQ5 genes, which both encode integral membrane proteins. M-channel currents are inhibited by M1 muscarinic acetylcholine receptors and are activated by retigabine, a novel anti-convulsant drug. Defects in this gene are a cause of benign familial neonatal convulsions type 2 (BFNC2), also known as epilepsy, benign neonatal type 2 (EBN2). Alternative splicing of this gene results in multiple transcript variants. [provided by RefSeq, May 2014] (NCBI Entrez Gene Database, 3786)

Genes (9):
KCNE5, KCNQ1, KCNQ2, KCNQ3, KCNQ4, REST, SCN1A, SP1, STX1A
